Carcinoma squamous cell
Homo sapiens, miEAA, MNDR precursor

microRNAs (294):
hsa-mir-106b, hsa-mir-1180, hsa-mir-1181, hsa-mir-1183, hsa-mir-1202, hsa-mir-1207, hsa-mir-122, hsa-mir-1224, hsa-mir-1227, hsa-mir-1228, hsa-mir-1229, hsa-mir-1231, hsa-mir-1234, hsa-mir-1236, hsa-mir-1245a, hsa-mir-1245b, hsa-mir-1246, hsa-mir-1247, hsa-mir-1249, hsa-mir-1256, hsa-mir-1258, hsa-mir-1260a, hsa-mir-1266, hsa-mir-127, hsa-mir-1271,
hsa-mir-1273c, hsa-mir-1286, hsa-mir-1287, hsa-mir-1293, hsa-mir-1296, hsa-mir-1297, hsa-mir-1299, hsa-mir-1301, hsa-mir-1303, hsa-mir-1305, hsa-mir-132, hsa-mir-1322, hsa-mir-1323, hsa-mir-134, hsa-mir-135b, hsa-mir-136, hsa-mir-139, hsa-mir-141, hsa-mir-1469, hsa-mir-146b, hsa-mir-1471, hsa-mir-147a, hsa-mir-148b, hsa-mir-149, hsa-mir-151a,
hsa-mir-151b, hsa-mir-152, hsa-mir-154, hsa-mir-15b, hsa-mir-181c, hsa-mir-1827, hsa-mir-187, hsa-mir-188, hsa-mir-1909, hsa-mir-190a, hsa-mir-190b, hsa-mir-191, hsa-mir-1915, hsa-mir-193b, hsa-mir-196b, hsa-mir-199b, hsa-mir-19a, hsa-mir-200a, hsa-mir-204, hsa-mir-208a, hsa-mir-208b, hsa-mir-2110, hsa-mir-212, hsa-mir-215, hsa-mir-217,
hsa-mir-2355, hsa-mir-23a, hsa-mir-23b, hsa-mir-26b, hsa-mir-28, hsa-mir-2861, hsa-mir-298, hsa-mir-299, hsa-mir-301a, hsa-mir-301b, hsa-mir-302a, hsa-mir-302c, hsa-mir-302d, hsa-mir-302e, hsa-mir-302f, hsa-mir-30b, hsa-mir-30e, hsa-mir-3148, hsa-mir-3151, hsa-mir-3186, hsa-mir-3196, hsa-mir-32, hsa-mir-320e, hsa-mir-323a, hsa-mir-323b,
hsa-mir-324, hsa-mir-325, hsa-mir-328, hsa-mir-330, hsa-mir-331, hsa-mir-337, hsa-mir-338, hsa-mir-339, hsa-mir-33a, hsa-mir-33b, hsa-mir-342, hsa-mir-345, hsa-mir-346, hsa-mir-361, hsa-mir-362, hsa-mir-365a, hsa-mir-365b, hsa-mir-367, hsa-mir-369, hsa-mir-370, hsa-mir-371a, hsa-mir-372, hsa-mir-374a, hsa-mir-374b, hsa-mir-376b,
hsa-mir-376c, hsa-mir-377, hsa-mir-378a, hsa-mir-378b, hsa-mir-378c, hsa-mir-378e, hsa-mir-378f, hsa-mir-378g, hsa-mir-378h, hsa-mir-378i, hsa-mir-379, hsa-mir-381, hsa-mir-382, hsa-mir-383, hsa-mir-384, hsa-mir-3940, hsa-mir-409, hsa-mir-410, hsa-mir-411, hsa-mir-422a, hsa-mir-424, hsa-mir-4257, hsa-mir-4306, hsa-mir-431, hsa-mir-432,
hsa-mir-433, hsa-mir-448, hsa-mir-449a, hsa-mir-449b, hsa-mir-449c, hsa-mir-450b, hsa-mir-451b, hsa-mir-452, hsa-mir-454, hsa-mir-455, hsa-mir-483, hsa-mir-484, hsa-mir-487a, hsa-mir-487b, hsa-mir-488, hsa-mir-490, hsa-mir-491, hsa-mir-492, hsa-mir-493, hsa-mir-495, hsa-mir-498, hsa-mir-500a, hsa-mir-500b, hsa-mir-501, hsa-mir-502,
hsa-mir-503, hsa-mir-505, hsa-mir-506, hsa-mir-507, hsa-mir-508, hsa-mir-510, hsa-mir-511, hsa-mir-513b, hsa-mir-513c, hsa-mir-517a, hsa-mir-517c, hsa-mir-518c, hsa-mir-518e, hsa-mir-518f, hsa-mir-519b, hsa-mir-519c, hsa-mir-519d, hsa-mir-519e, hsa-mir-520a, hsa-mir-520c, hsa-mir-520d, hsa-mir-520f, hsa-mir-520g, hsa-mir-520h, hsa-mir-522,
hsa-mir-523, hsa-mir-524, hsa-mir-525, hsa-mir-526b, hsa-mir-527, hsa-mir-532, hsa-mir-539, hsa-mir-544b, hsa-mir-545, hsa-mir-548b, hsa-mir-548c, hsa-mir-551a, hsa-mir-552, hsa-mir-557, hsa-mir-561, hsa-mir-564, hsa-mir-567, hsa-mir-569, hsa-mir-570, hsa-mir-571, hsa-mir-572, hsa-mir-574, hsa-mir-575, hsa-mir-577, hsa-mir-582,
hsa-mir-583, hsa-mir-584, hsa-mir-589, hsa-mir-590, hsa-mir-591, hsa-mir-592, hsa-mir-593, hsa-mir-596, hsa-mir-598, hsa-mir-599, hsa-mir-600, hsa-mir-601, hsa-mir-602, hsa-mir-603, hsa-mir-605, hsa-mir-608, hsa-mir-610, hsa-mir-614, hsa-mir-615, hsa-mir-616, hsa-mir-617, hsa-mir-619, hsa-mir-621, hsa-mir-624, hsa-mir-625,
hsa-mir-627, hsa-mir-628, hsa-mir-629, hsa-mir-632, hsa-mir-633, hsa-mir-635, hsa-mir-636, hsa-mir-637, hsa-mir-638, hsa-mir-640, hsa-mir-641, hsa-mir-642a, hsa-mir-642b, hsa-mir-646, hsa-mir-652, hsa-mir-654, hsa-mir-657, hsa-mir-658, hsa-mir-659, hsa-mir-660, hsa-mir-662, hsa-mir-663b, hsa-mir-668, hsa-mir-671, hsa-mir-675,
hsa-mir-708, hsa-mir-711, hsa-mir-744, hsa-mir-758, hsa-mir-760, hsa-mir-765, hsa-mir-766, hsa-mir-767, hsa-mir-769, hsa-mir-873, hsa-mir-922, hsa-mir-93, hsa-mir-933, hsa-mir-935, hsa-mir-938, hsa-mir-944, hsa-mir-95, hsa-mir-96, hsa-mir-99b
